Organism: Rattus norvegicus
Source: Gene Ontology annotations
Aspect: biological process
Evidence codes: IBA biological aspect of ancestor; ISO sequence orthology; ISS sequence or structural similarity

Genes annotated directly (3):
- Ccr2 (C-C motif chemokine receptor 2): involved in, ISS; ISO
- Tnfrsf1b (TNF receptor superfamily member 1B): involved in, IBA; ISO
- Trpm4 (transient receptor potential cation channel, subfamily M, member 4): involved in, ISS; ISO

Shown not to apply (1):
- Ccl20 (C-C motif chemokine ligand 20): involved in, ISO

Further genes annotated to more specific terms (39):
Traf6, Nmu, Smad7, Arg1, Il1r1, RT1-CE5, Il6, Slamf1, Il4, Prkcz, Arid5a, Fzd5, Vsir, Sash3, Traf2, Lilrb4, Xcl1, Foxp3, Cd55, Il18r1, Malt1, Cd7, Nlrp3, Sectm1a, Sectm1b,
Map3k7, RT1-CE16, B2m, Cd81, Il18, Hfe, Il1b, Gata3, Ifnb1, Tbx21, Rsad2, Tnfsf4, Nmur1, Dennd1b

GO term: regulation of T cell cytokine production
Any process that modulates the frequency, rate, or extent of T cell cytokine production.
Identifier: GO:0002724
Synonyms: regulation of T lymphocyte cytokine production; regulation of T-cell cytokine production; regulation of T-lymphocyte cytokine production
Parent terms: is a regulation of T cell mediated immunity; is a regulation of cytokine production involved in immune response
Regulates: regulates T cell cytokine production
Child terms with annotated genes: negative regulation of T cell cytokine production (11); positive regulation of T cell cytokine production (31); regulation of T-helper 2 cell cytokine production (12); regulation of T-helper 1 cell cytokine production (8)
